Transcription factor: RFX3 (regulatory factor X3)
Species: Homo sapiens
Database: ChEA3 tissue library, all tissues
Content: genes co-expressed with the factor in samples of this tissue

Co-expressed genes (300):
FZD3, SPAG6, CFAP210, DNALI1, DRC1, CFAP43, CFAP46, FANK1, WSB1, C6orf118, EFHC1, SRGAP3, HYDIN, RSPH4A, CIMAP3, ZBBX, PCDHB2, TMEM231, TMEM232, ARMC3, PCDHB10, SPAG17, DNAH6, KIF21A, CFAP91,
DNAH9, CLXN, DNAAF1, RANBP6, CFAP126, CFAP52, DNAH12, CDH2, CCDC40, RCN2, DNAI1, TSPAN3, CFAP206, TEKT1, RP1-161N10.1, RP3-407E4.3, CCDC146, CETN2, CFAP45, MAP2, CDO1, DNAH7, RP1-96H9.5, PLCH1, SAXO2,
FSD1L, MLF1, CRISPLD1, NTRK2, TPPP3, ZMYND10, SPA17, FAM81B, SPAG16, CCDC39, ZNF474, CFAP70, TTYH1, AC023283.1, RUFY3, NREP, TMEM67, TSPAN19, DRC3, GPM6B, NME5, HSDL1, DNAI3, TTC29, TTLL9,
DENND6B, CDHR3, WDR19, ENKUR, TUBA1A, FNBP1L, DYNLRB2, DCC, CHD7, IFT81, FAM216B, CIBAR2, DNAH10, C18orf32, MORN5, DNAH3, HOATZ, DTHD1, CFAP65, CC2D2A, PFN2, CFAP276, TTC3, DRC7, CFAP44,
RSPH1, NPAS3, CFAP100, PTN, ODAD4, TCTN2, LRRIQ1, ROPN1L, TUBB2B, SPEF1, SPEF2, FAM13C, CAPSL, RFX4, FOXG1, SRP9, SNCAIP, APC, SNTN, LRRC23, ITSN1, GSTA4, UBXN10, KIF1B, VWA3B,
CFAP90, DNAH5, TEX26, PPIL6, SEMA5B, LRRC71, C1orf87, IFT172, RP11-467J12.4, ANKRD66, KIF19, LDLRAD1, TCTN1, POU3F3, SANBR, VWA3A, MRRFP1, NEK10, CFAP57, FAM229B, STOX2, MORN2, RIBC1, DYDC2, MAP3K19,
TSNAXIP1, DPYSL5, LRRC46, AKAP6, AGBL2, DNAH2, NPHP1, NKAIN3, SPATA18, DRC9, SLIT2, IQUB, MAPK10, DRAXIN, ZNF43, CFAP263, IFT22, CCDC33, SRP14, SYT11, PIERCE1, MAGED4B, OSCP1, CFAP144, DCDC1,
TRDMT1, IFT140, ZNF292, C7orf57, BOLA2P3, LRGUK, STK33, TAGLN3, C11orf16, ADGB, FOXJ1, NWD1, CFAP221, APOBEC4, MAP1B, MS4A8, RO60, CIMIP1, ZC2HC1A, AKAP14, STOML3, TEKT2, SLC4A8, ODAD1, MTND6P21,
PNMA1, RABL2A, PGAP1, FHAD1, PLEKHG7, ZNF521, HMGN3, CDH8, PTBP2, MAP6, CRMP1, CCDC190, GRIA1, CNN3, FRMPD2, CR392000.1, CFAP157, TIA1, IL17RD, MAGED1, CCDC17, AFDN, WDR38, HNRNPDL, ZNF462,
DNAI2, ECT2L, CEP126, MYEF2, IFT38, PLEKHS1, AK7, MEGF10, FGFBP3, GAS2L2, APBB2, FAM227A, LRRC10B, CDHR4, WDR54, CEP290, CFAP53, ZC3H6, CEP170, PAIP2, LSAMP, SOX11, GDPD2, BBOF1, CNGA4,
SOX2, ERICH3, H3-3A, DCLK1, ZKSCAN1, CCDC191, CABCOCO1, KIF3A, ARHGAP5, PLEKHA5, TUSC3, PCM1, NOVA1, ODF2L, BTBD17, CBX5, ABI2, FAT3, DCDC2B, TMSB15A, ZFHX4, SPATA6, GNG2, TSPAN6, ABCA13,
CLIC6, RIC3, AGPAT4, DNAAF3, SETBP1, MDH1B, C11orf97, CCDC60, KLHL28, MAGED2, SPAG8, MYO16, ADGRL3, DYNC2LI1, ZNF677, DPYSL4, WFDC6, ZNF532, QKI, ATXN10, SAXO4, SKIDA1, TTC21A, C2orf81, STXBP4
